Organism: Homo sapiens
Source: Probes & Drugs

Targets (8):
- AMY1A (amylase alpha 1A): biochemical pActivity 5.34
- GAA (alpha glucosidase): biochemical pActivity 5.32
- MGAM (maltase-glucoamylase): biochemical pActivity 5.32
- MGAM2 (maltase-glucoamylase 2 (putative)): biochemical pActivity 5.32
- NPC1 (NPC intracellular cholesterol transporter 1): biochemical pActivity 5.85
- RAB9A (RAB9A, member RAS oncogene family): biochemical pActivity 5.8
- SI (sucrase-isomaltase): biochemical pActivity 5.32
- SMN1 (survival of motor neuron 1, telomeric): biochemical pActivity 4.6

Compound: WAY-234504
